Transcription factor: ZNF589 (zinc finger protein 589)
Species: Homo sapiens
Database: ChEA3 tissue library, fibroblast
Content: genes co-expressed with the factor in samples of this tissue

Co-expressed genes (300):
ZNF649, CHTOP, ZNF602P, HMGB1P20, PTMA, RP11-124L9.2, RP11-90H3.2, RP11-330M2.4, LILRA4, FOXP3, RP11-172F4.2, RP11-700P18.2, GPATCH4, PRDM14, TTF2, RFXAP, RP11-552F3.12, ROS1, RP11-425L10.1, ADD2, ESRP1, RPS19P3, GSTM5, LIN28B, SYT6,
AC104306.1, F11R, CKS1BP3, CRIPTO, CECR2, CAMKV, ZFP42, PHC1, SALL2, TRIM71, SALL4, WBP11P1, FGFR2, RP11-65E22.2, FBXO40, COBL, ZNF44, EPB41L4B, LIN28A, VRTN, AIF1L, TUNAR, JARID2, GABRB3, GLDC,
SEPHS1, G2E3, VASH2, MYCN, HMGB1P5, CCDC88C, TMEM156, USP44, PROM1, KDF1, CTB-47B11.1, TMEM125, NKAIN1, IGF2BP1, RPL7P11, LY75, CXADR, TUBB2B, SEMA6A, C13orf42, PRSS45P, TRIM24, CBX2, DENND1C, CRIP3,
GRID2, PIM2, BEND4, ZNF253, MAL2, BAIAP3, JPH1, SLC7A3, CALB1, RCC2, SNRPN, IQGAP2, PHF21B, VWDE, AP1M2, CLCN2, N4BP3, LRRN1, LCK, TOMM40, L1TD1, KCNQ2, ADGRV1, RCOR2, CACNA1B,
SORL1, PRKCQ, YLPM1, CD24, AASS, CGNL1, TDRP, SINHCAF, VANGL2, CHST4, ACVR2B, PROM2, PDZD4, TC2N, YBX2, RPL5P29, CIAO3, WNK2, EPHA1, ARID3B, UGT3A2, ENTREP1, CBLC, CNMD, GRIK5,
HOOK1, TMEM236, CDH3, TNFRSF8, NANOG, RPL5P22, STRBP, EPCAM, MAP7, FAM169A, PROKR1, PTPRZ1, CLDN6, NLN, TET1, P2RY1, NMRK2, GCNT2, TENT5B, EPHX3, PI4KAP2, FHDC1, TERF1, PLEKHG4B, IL17RD,
RIMS4, CHD7, UNC13A, KIF21B, SNX31, SPINT1, RAB11FIP4, NASP, CTBP2, EEF1DP5, HSFY1, SBK1, ELAVL2, SUSD1, HSD11B2, CKMT1A, PLA2G3, HMGB3, MBTD1, STK26, ZSCAN10, KCNK5, CGN, CDH1, SLC25A29,
FGFBP3, FNBP1L, EPB41, SMPDL3B, PRSS8, HCN4, FRAT2, MYO5C, FHIP1A, BNIP3P9, KLKB1, TMT1A, TTC9, PALD1, RP5-862P8.2, PPIAP29, ZIC3, SCG3, AFDN, HMGN2P46, HSP90AB2P, CLDN7, RBM47, CACNA2D2, IGSF21,
POU2F1, GRB7, RBPMS2, IGSF9B, SMARCC1, DUSP16, PCDH1, LHFPL4, JADE1, LRTM2, IGDCC3, DSG2, GALNT17, ZDHHC22, NR6A1, ARFGEF3, PREX2, DNMT3B, TBC1D3I, CRABP1, INPP5F, RP11-255H23.2, TMEM151B, WNK3, LARGE2,
PPP1R16B, CTD-2554C21.2, SOX13, HTR7, ADCY2, MDN1, NECTIN1, ANO9, NLGN4X, ZIC2, KDM1A, PAK1, NELL2, KLHL23, CUX2, RP11-547M24.1, GPRIN2, JPH3, PLCH1, RASL11B, PHC1P1, KDR, RNF44, CKMT1B, IGLON5,
GRK3, PNMA3, GPR19, KDM6A, ABHD12B, TJP3, LRATD2, PSIP1, ALPL, FUBP1, RIMS3, SCGB3A2, GABRP, GPS2, SEMA4D, APELA, CTC-559E9.6, RP11-643G16.4, WSCD1, CACNG5, IGF2BP3, CYP2S1, NBEAL2, PTPN6, PDE7A,
PRKX, CELSR3, POLR3G, SPTBN2, CDK18, CARD11, PAICS, FGFR4, KNOP1, CCNB1IP1, HLA-DPB2, VN1R51P, GINS1, GALNT8, PROKR2, MFSD6L, GLS2, ST6GAL1, PRSS50, SEC61A2, GPC4, LINGO1, DGKK, SYT2, KLHDC7A
